microRNA set: regulation of protein tyrosine kinase activity
Species: Homo sapiens
Database: miEAA, miRPathDB GO Biological process mature

microRNAs (11):
hsa-miR-106a-5p, hsa-miR-130b-3p, hsa-miR-200b-3p, hsa-miR-200c-3p, hsa-miR-203a-3p, hsa-miR-22-3p, hsa-miR-337-5p, hsa-miR-429, hsa-miR-519a-3p, hsa-miR-519b-3p, hsa-miR-519c-3p
